Compounds and their targets, Probes & Drugs
Organism: Homo sapiens

PD182908: ADORA1 (cellular pActivity 4.7); ADORA2A (cellular pActivity 4.92)
PD241263: ADORA1 (cellular pActivity 4.82)
PD092594: ADORA1 (cellular pActivity 4.87); ADORA2A (cellular pActivity 5.16); ADORA3 (cellular pActivity 6.48)
PD183285: ADORA1 (cellular pActivity 4.92); ADORA2A (cellular pActivity 5.31)
PD092596: ADORA1 (cellular pActivity 5.13); ADORA2A (cellular pActivity 5.31); ADORA3 (cellular pActivity 5.69)
PD183414: ADORA1 (cellular pActivity 5.17); ADORA2A (cellular pActivity 5.21)
PD183033: ADORA1 (cellular pActivity 5.3)
PD217912: ADORA1 (cellular pActivity 5.3); ADORA2A (biochemical pActivity 7.4; cellular pActivity 7.4)
PD183279: ADORA1 (cellular pActivity 5.34); ADORA2A (cellular pActivity 4.82); ADORA3 (cellular pActivity 4.96)
PD228210: ADORA1 (cellular pActivity 5.42); ADORA3 (cellular pActivity 6.88)
PD216838: ADORA1 (cellular pActivity 5.43); ADORA2A (cellular pActivity 5.54); TMIGD3 (cellular pActivity 7.4)
PD217376: ADORA1 (cellular pActivity 5.48)
PD180870: ADORA1 (cellular pActivity 5.48); ADORA3 (cellular pActivity 6.9)
PD183273: ADORA1 (cellular pActivity 5.5); ADORA2A (cellular pActivity 6.14); ADORA2B (cellular pActivity 5.25)
PD243249: ADORA1 (cellular pActivity 5.51); TMIGD3 (cellular pActivity 6.94)
PD184764: ADORA1 (cellular pActivity 5.52); ADORA2A (cellular pActivity 4.85); ADORA3 (cellular pActivity 6.87)
PD155828: ADORA1 (cellular pActivity 5.54); CRBN (cellular pActivity 5.54); ADRA1A (cellular pActivity 5.54)
PD180228: ADORA1 (cellular pActivity 5.55); ADORA2A (cellular pActivity 5.4); ADORA3 (cellular pActivity 8.36)
PD187244: ADORA1 (cellular pActivity 5.73); ADORA2A (cellular pActivity 5.75); ADORA3 (cellular pActivity 8.37)
PD187246: ADORA1 (cellular pActivity 5.86); ADORA2A (cellular pActivity 4.46); ADORA3 (cellular pActivity 8.23)
PD180226: ADORA1 (cellular pActivity 5.89); ADORA2A (cellular pActivity 5.57); ADORA3 (cellular pActivity 8.52)
PD183424: ADORA1 (cellular pActivity 5.89); ADORA3 (cellular pActivity 7.07); ADORA2A (cellular pActivity 6.22)
PD187250: ADORA1 (cellular pActivity 5.92); ADORA2A (cellular pActivity 5.2); ADORA3 (cellular pActivity 8.22)
N6-methoxy-2-phenylethynyladenosine: ADORA1 (cellular pActivity 5.92); ADORA2A (cellular pActivity 5.37); ADORA3 (cellular pActivity 8.42)
LUF-6258: ADORA1 (cellular pActivity 6.18)
PD183284: ADORA1 (cellular pActivity 6.24); ADORA2B (cellular pActivity 6.14); ADORA2A (cellular pActivity 6.92)
AMP 2'-phosphate: ADORA1 (cellular pActivity 6.31)
N-(4,5-diphenylpyrimidin-2-yl)acetamide: ADORA1 (cellular pActivity 6.32); ADORA3 (cellular pActivity 6.62)
PD179777: ADORA1 (cellular pActivity 6.35); ADORA2A (cellular pActivity 7.4); ADORA3 (cellular pActivity 6.58)
PD070003: ADORA1 (cellular pActivity 6.36)
PD187240: ADORA1 (cellular pActivity 6.36); ADORA2A (cellular pActivity 5.53); ADORA3 (cellular pActivity 8.64)
PD186875: ADORA1 (cellular pActivity 6.43)
PD089871: ADORA1 (cellular pActivity 6.46); ADORA2A (cellular pActivity 6.79); ADORA3 (cellular pActivity 8.42)
PD179896: ADORA1 (cellular pActivity 6.46); ADORA3 (cellular pActivity 6.85)
N-(4,6-diphenylpyrimidin-2-yl)benzamide: ADORA1 (cellular pActivity 6.51)
PD187242: ADORA1 (cellular pActivity 6.59); ADORA2A (cellular pActivity 4.9); ADORA3 (cellular pActivity 8.1)
PD180180: ADORA1 (cellular pActivity 6.63); ADORA3 (cellular pActivity 8.03)
PD180352: ADORA1 (cellular pActivity 6.64); ADORA3 (cellular pActivity 7.97)
PD231412: ADORA1 (cellular pActivity 6.65)
Adenosine antagonist-1: ADORA1 (cellular pActivity 6.71); ADORA2A (cellular pActivity 5.78); ADORA3 (cellular pActivity 8.0)
